Organism: Homo sapiens
Source: Harmonizome dataset GO Biological Process Annotations 2025
Set type: biological process
Association: gene-biological process associations from curated gene annotations
Measurement: association by literature curation

Genes (46):
- CD38 (CD38 molecule)
- SASH3 (SAM and SH3 domain containing 3)
- TCF7L1 (transcription factor 7 like 1)
- TLR9 (toll like receptor 9)
- NCKAP1L (NCK associated protein 1 like)
- IKZF3 (IKAROS family zinc finger 3)
- PTPRC (protein tyrosine phosphatase receptor type C)
- RC3H1 (ring finger and CCCH-type domains 1)
- IL7 (interleukin 7)
- TNFSF13B (TNF superfamily member 13b)
- BCL2 (BCL2 apoptosis regulator)
- MZB1 (marginal zone B and B1 cell specific protein)
- CHRNB2 (cholinergic receptor nicotinic beta 2 subunit)
- S100A9 (S100 calcium binding protein A9)
- FCRL3 (Fc receptor like 3)
- CD22 (CD22 molecule)
- MNDA (myeloid cell nuclear differentiation antigen)
- IL2 (interleukin 2)
- AHR (aryl hydrocarbon receptor)
- CD300A (CD300a molecule)
- ATM (ATM serine/threonine kinase)
- CD320 (CD320 molecule)
- TNFRSF21 (TNF receptor superfamily member 21)
- IRS2 (insulin receptor substrate 2)
- CLCF1 (cardiotrophin like cytokine factor 1)
- TNFRSF13B (TNF receptor superfamily member 13B)
- NFATC2 (nuclear factor of activated T cells 2)
- TIRAP (TIR domain containing adaptor protein)
- IL4 (interleukin 4)
- IL21 (interleukin 21)
- CD81 (CD81 molecule)
- TNFRSF4 (TNF receptor superfamily member 4)
- TNFSF13 (TNF superfamily member 13)
- EPHB2 (EPH receptor B2)
- TYROBP (transmembrane immune signaling adaptor TYROBP)
- TNFRSF13C (TNF receptor superfamily member 13C)
- GPR183 (G protein-coupled receptor 183)
- MEF2C (myocyte enhancer factor 2C)
- VAV3 (vav guanine nucleotide exchange factor 3)
- PGAP1 (post-GPI attachment to proteins inositol deacylase 1)
- TFRC (transferrin receptor)
- CD74 (CD74 molecule)
- CTLA4 (cytotoxic T-lymphocyte associated protein 4)
- IL10 (interleukin 10)
- FCGR2B (Fc gamma receptor IIb)
- CDKN2A (cyclin dependent kinase inhibitor 2A)

Gene list: regulation of B cell proliferation
Any process that modulates the frequency, rate or extent of B cell proliferation. (Gene Ontology, GO_0030888)
Link: http://amigo.geneontology.org/amigo/term/GO:0030888
